Abnormal cornea morphology
Homo sapiens, DisGeNET, all sources

UMLS: C1855670
Class: Finding

Score 0.1 to 0.3 (9):
CREBBP, MEGF8, EP300, PEX6, PITX2, DNAI1, RAB23, MAGEL2, ASXL2
